Congenital fiber type disproportion
Homo sapiens, Enrichr library Rare Diseases AutoRIF Gene Lists

Set type: genes associated with a disease
Resource: https://amp.pharm.mssm.edu/geneshot/

Genes (106):
ACTA1, ACTA2, ACTN2, BAG3, BCL2, BIN1, C2, CA2, CACNA1S, CAPN3, CAPS, CASQ1, CAV1, CFL2, COIL, COL6A1, COL6A3, CRYAB, CSTB, DAG1, DMD, DMPK, DNAJB6, DNM2, DOK7,
DPAGT1, DYSF, EMB, EMD, FHL1, FIG4, FKRP, FLNC, GAP43, GFPT1, HACD1, HP, HSPB8, ITGA7, KBTBD13, KLHL40, KLHL41, KY, LAMA2, LDB3, LMNA, LMOD3, MAK, MAPT, MEF2C,
MMD, MSTN, MTM1, MTMR1, MTMR12, MTMR14, MTMR2, MTMR3, MTMR6, MTOR, MYF5, MYF6, MYH7, MYO18B, MYOG, MYOT, MYPN, NANOG, NAV1, NEB, NMS, NUCLEOLIN, ORAI1, PAM, PAX7,
PI3, PIK3C2B, PIKFYVE, PIP, PLEC, PLN, POLE, POMGNT1, POMT1, PTEN, PYROXD1, RYR1, RYR2, RYR3, SBF1, SCN4A, SCT, SELENON, SMN1, SPEG, STIM1, TG, TNNI2, TNNT1, TNNT3,
TPM1, TPM2, TPM3, TTN, VCP, WASL
